# Breast_Huang03_164genes_recurrence

Organism: Homo sapiens
Source: GeneSigDB
Tissue: Breast
Study organism: Human
Platform: affy_HG-U95Av2
Source paper: PMID 12747878, Table31

Webtable 3:Genes associated with metagene predictors of breast cancer recurrence

Genes (141):
- ITGAV (integrin subunit alpha V)
- KRT33B (keratin 33B)
- SLC7A4 (solute carrier family 7 member 4)
- PVR (PVR cell adhesion molecule)
- RNASEH2A (ribonuclease H2 subunit A)
- RAP1GAP (RAP1 GTPase activating protein)
- LARP1 (La ribonucleoprotein 1, translational regulator)
- GIPR (gastric inhibitory polypeptide receptor)
- MTHFR (methylenetetrahydrofolate reductase)
- ELAVL2 (ELAV like RNA binding protein 2)
- TLN1 (talin 1)
- MANF (mesencephalic astrocyte derived neurotrophic factor)
- CHRNB4 (cholinergic receptor nicotinic beta 4 subunit)
- ARHGDIA (Rho GDP dissociation inhibitor alpha)
- CAPN15 (calpain 15)
- SYN1 (synapsin I)
- HLA-DOA (major histocompatibility complex, class II, DO alpha)
- SRM (spermidine synthase)
- GABBR1 (gamma-aminobutyric acid type B receptor subunit 1)
- PTPRD (protein tyrosine phosphatase receptor type D)
- PCYT2 (phosphate cytidylyltransferase 2, ethanolamine)
- CCNF (cyclin F)
- FURIN (furin, paired basic amino acid cleaving enzyme)
- ODF1 (outer dense fiber of sperm tails 1)
- FAIM2 (Fas apoptotic inhibitory molecule 2)
- ONECUT3 (one cut homeobox 3)
- MST1 (macrophage stimulating 1)
- KRT4 (keratin 4)
- TBCD (tubulin folding cofactor D)
- FOXG1 (forkhead box G1)
- PLEKHM2 (pleckstrin homology and RUN domain containing M2)
- ATP10B (ATPase phospholipid transporting 10B (putative))
- SLC13A2 (solute carrier family 13 member 2)
- MUC3A (mucin 3A, cell surface associated)
- GREM1 (gremlin 1, DAN family BMP antagonist)
- CTSF (cathepsin F)
- RUBCN (rubicon autophagy regulator)
- ALPG (alkaline phosphatase, germ cell)
- CNTN2 (contactin 2)
- KCNAB1 (potassium voltage-gated channel subfamily A regulatory beta subunit 1)
- CERS1 (ceramide synthase 1)
- ATP4A (ATPase H+/K+ transporting subunit alpha)
- CYP4F12 (cytochrome P450 family 4 subfamily F member 12)
- MAPK8IP1 (mitogen-activated protein kinase 8 interacting protein 1)
- KLK13 (kallikrein related peptidase 13)
- LTK (leukocyte receptor tyrosine kinase)
- MUC4 (mucin 4, cell surface associated)
- PSMA7 (proteasome 20S subunit alpha 7)
- MC2R (melanocortin 2 receptor)
- MAPKAPK2 (MAPK activated protein kinase 2)
- PDPK1 (3-phosphoinositide dependent protein kinase 1)
- AIP (AHR interacting HSP90 co-chaperone)
- NUDT3 (nudix hydrolase 3)
- FBLN1 (fibulin 1)
- PPP2R5E (protein phosphatase 2 regulatory subunit B'epsilon)
- PHYHIP (phytanoyl-CoA 2-hydroxylase interacting protein)
- ACR (acrosin)
- OPRL1 (opioid related nociceptin receptor 1)
- TROAP (trophinin associated protein)
- IGHMBP2 (immunoglobulin mu DNA binding protein 2)
- TBCB (tubulin folding cofactor B)
- RPH3A (rabphilin 3A)
- GRM2 (glutamate metabotropic receptor 2)
- MVK (mevalonate kinase)
- KRT13 (keratin 13)
- GPR15 (G protein-coupled receptor 15)
- POLA2 (DNA polymerase alpha 2, accessory subunit)
- DUSP8 (dual specificity phosphatase 8)
- SSX4B (SSX family member 4B)
- FCN3 (ficolin 3)
- ASIC2 (acid sensing ion channel subunit 2)
- EFNA3 (ephrin A3)
- ERCC4 (ERCC excision repair 4, endonuclease catalytic subunit)
- ELF4 (E74 like ETS transcription factor 4)
- APBA3 (amyloid beta precursor protein binding family A member 3)
- JAG1 (jagged canonical Notch ligand 1)
- SLC22A6 (solute carrier family 22 member 6)
- CYP2A13 (cytochrome P450 family 2 subfamily A member 13)
- G6PD (glucose-6-phosphate dehydrogenase)
- TFAP2A (transcription factor AP-2 alpha)
- CSF1 (colony stimulating factor 1)
- RRP12 (ribosomal RNA processing 12 homolog)
- GPR161 (G protein-coupled receptor 161)
- CDKN2D (cyclin dependent kinase inhibitor 2D)
- RHCE (Rh blood group CcEe antigens)
- CDH4 (cadherin 4)
- CXCR1 (C-X-C motif chemokine receptor 1)
- RING1 (ring finger protein 1)
- AANAT (aralkylamine N-acetyltransferase)
- TBXA2R (thromboxane A2 receptor)
- KRT33A (keratin 33A)
- MAG (myelin associated glycoprotein)
- SPTB (spectrin beta, erythrocytic)
- SLC6A7 (solute carrier family 6 member 7)
- GH1 (growth hormone 1)
- IGSF9B (immunoglobulin superfamily member 9B)
- ALAS2 (5'-aminolevulinate synthase 2)
- TM4SF5 (transmembrane 4 L six family member 5)
- SGSH (N-sulfoglucosamine sulfohydrolase)
- RAD54L2 (RAD54 like 2)
- FAM50A (family with sequence similarity 50 member A)
- EIF2AK2 (eukaryotic translation initiation factor 2 alpha kinase 2)
- STX10 (syntaxin 10)
- EPOR (erythropoietin receptor)
- H6PD (hexose-6-phosphate dehydrogenase/glucose 1-dehydrogenase)
- RBPMS (RNA binding protein, mRNA processing factor)
- ESD (esterase D)
- CPNE6 (copine 6)
- PSMD13 (proteasome 26S subunit, non-ATPase 13)
- AP2A2 (adaptor related protein complex 2 subunit alpha 2)
- CGB7 (chorionic gonadotropin subunit beta 7)
- GALNS (galactosamine (N-acetyl)-6-sulfatase)
- ALDH3B1 (aldehyde dehydrogenase 3 family member B1)
- MPZ (myelin protein zero)
- CHKA (choline kinase alpha)
- PSMB10 (proteasome 20S subunit beta 10)
- ZNF76 (zinc finger protein 76)
- UBE3B (ubiquitin protein ligase E3B)
- DXO (decapping exoribonuclease)
- ABO (ABO, alpha 1-3-N-acetylgalactosaminyltransferase and alpha 1-3-galactosyltransferase)
- CIMIP4 (ciliary microtubule inner protein 4)
- LIG1 (DNA ligase 1)
- IDS (iduronate 2-sulfatase)
- GPR35 (G protein-coupled receptor 35)
- MYCLP1 (MYCL pseudogene 1)
- DMBT1 (deleted in malignant brain tumors 1)
- USP5 (ubiquitin specific peptidase 5)
- CLASP1 (cytoplasmic linker associated protein 1)
- TNFRSF13B (TNF receptor superfamily member 13B)
- GEMIN4 (gem nuclear organelle associated protein 4)
- ARR3 (arrestin 3)
- DPT (dermatopontin)
- E2F4 (E2F transcription factor 4)
- PCSK7 (proprotein convertase subtilisin/kexin type 7)
- MEFV (MEFV innate immunity regulator, pyrin)
- PIGR (polymeric immunoglobulin receptor)
- DENND2B (DENN domain containing 2B)
- JAK3 (Janus kinase 3)
- PRPF31 (pre-mRNA processing factor 31)
- PAX8 (paired box 8)
- FOLR1 (folate receptor alpha)
